Organism: Xenopus laevis
Source: Alliance of Genome Resources disease annotations
Evidence codes: IEA electronic annotation

Associated genes (1):
- prkdc.L (protein kinase, DNA-activated, catalytic subunit L homeolog): implicated via orthology, IEA based on PRKDC (Hsa)

Disease: immunodeficiency 26
A severe combined immunodeficiency characterized by virtually absent peripheral B and T cells but normal numbers of NK cells, complete block in B-cell differentiation, and a defect in slow repair of DNA double-strand breaks in fibroblasts, that has material basis in homozygous or compound heterozygous mutation in the PRKDC gene on chromosome 8q11.21.
Identifier: DOID:0111961
Synonyms: IMD26; immunodeficiency 26 with or without neurologic abnormalities; PRKDC-related condition; SCID due to DNA-PKcs deficiency; severe combined immunodeficiency due to DNA-PKcs deficiency
Parent terms: is a autosomal recessive disease; is a severe combined immunodeficiency; is a Neurologic Manifestations
